# Ganglioside GT2 (d18:1/22:1(13Z))

Organism: Homo sapiens
Source: Harmonizome dataset HMDB Metabolites of Enzymes
Set type: metabolite
Association: protein-metabolite associations by manual literature curation
Measurement: association by literature curation

Genes (39):
PIGN, PIGG, PIGY, PIGW, PIGL, PIGA, PIGC, GBA2, GLTP, PIGB, PIGQ, CPTP, PIGT, PIGF, PIGK, B3GNT5, PLEKHA8P1, PIGX, PIGZ, PIGS, CD1C, GPAA1, PLEKHA8, CD1A, PIGP,
GLTPD2, CD1B, GM2A, PIGV, B3GALT5, CD1E, LBP, PIGU, PIGH, PIGO, CD1D, PIGM, NPC2, GBGT1

Link: http://www.hmdb.ca/metabolites/HMDB12045
